Organism: Xenopus tropicalis
Source: Gene Ontology annotations
Aspect: biological process
Evidence codes: IBA biological aspect of ancestor; IEA electronic annotation

Genes annotated directly (1):
- pelo (pelota homolog): acts upstream of or within, IEA | involved in, IBA

GO term: nuclear-transcribed mRNA catabolic process, no-go decay
The chemical reactions and pathways resulting in the breakdown of the transcript body of a nuclear-transcribed mRNA with stalls in translation elongation.
Identifier: GO:0070966
Synonyms: no-go decay; no-go mRNA decay; nuclear-transcribed mRNA breakdown, no-go decay; nuclear-transcribed mRNA catabolism, no-go decay; nuclear-transcribed mRNA degradation, no-go decay
Parent terms: is a nuclear-transcribed mRNA catabolic process
